Organism: Escherichia coli K-12
Source: Gene Ontology annotations
Aspect: molecular function
Evidence codes: IDA direct assay; IEA electronic annotation; IMP mutant phenotype; NAS non-traceable author statement

Genes annotated directly (3):
- btuB (cobalamin outer membrane transporter): enables, IEA
- btuC: enables, IMP PMID:6768753
- btuD: enables, IDA PMID:11790740; IDA PMID:16331991; IEA

Complexes and other annotated entities (2):
- Cobalamin ABC transporter complex: enables, IDA PMID:23000901
- Cobalamin outer membrane transporter complex: enables, NAS PMID:16741124

GO term: ABC-type vitamin B12 transporter activity
Enables the transfer of a solute or solutes from one side of a membrane to the other according to the reaction: vitamin B12(out) + ATP + H2O = ADP + an vitamin B12(in) + H+ + phosphate. Vitamin B12 is alkylcob(III)alamin.
Identifier: GO:0015420
Synonyms: ATP-dependent vitamin B12 transmembrane transporter activity; ATPase-coupled cobalamin transmembrane transporter activity; cobalamin ABC transporter; vitamin B12 ABC transporter activity
Parent terms: is a vitamin transmembrane transporter activity; is a ABC-type transporter activity
